Organism: Mus musculus
Source: Enrichr library Allen Brain Atlas
Set type: genes expressed above or below the brain average in a brain structure
Resource: http://www.brain-map.org/

Up-regulated or higher (301):
Abcb4, Hs3st2, Lyl1, B4galt3, Kcnd1, Slc14a2, Sstr4, Mapk1, Chmp4c, Arhgap25, Slc39a11, Echdc2, Trdmt1, Wdr11, Pdap1, Dgke, Slc25a47, Cxcl2, Slc60a1, Gjd3, Amhr2, Tnrc6b, Cdh20, Cort, Atp8b2,
Raph1, Vcp, Mylip, Abra, Id2, Usp2, Tmem200a, Zranb3, Arhgap28, Ier5, Apbb1ip, Abraxas1, Neto1, Efna2, Cd34, Mical2, Rdm1, Nr4a3, Ttc9b, Csf1r, Adgra1, Rai14, Pld1, Bmp3, Nfix,
Atp7a, Mrgprx1, Usp36, Col5a1, Zdhhc9, Tekt5, Cnot7, Dtwd1, Rbbp4, Tra2b, Cdh18, Dkk3, LOC102723903, E2f1, Abcb6, Npas4, Sulf2, Col6a1, Cops8, Tube1, Nr3c1, Stc2, Nr4a1, Nrp1, Adnp,
Antxr1, Atp12a, Dhh, Gem, Ccnd3, Arl13a, Il1f10, Ccn3, Cdkn1a, Krt36, Slc25a20, Rell1, Pabpc5, Scai, Gpr161, KIAA1107, Dkk1, Spib, Dgka, B3galt2, Map3k5, Fos, Sox8, Rxfp1, C8ORF46,
Top2a, Khdrbs3, Clstn2, Fam72a, Rem1, Zfp74, Septin7, Zbtb16, Csrp1, Jam3, Pde1a, Nr2f1, Slc8a1, Ndst4, Btbd10, Pop4, Pgm2, Tmem240, Fbxl16, Mgam, Pcdhb4, Six6, Rprm, Ankrd53, Rab3d,
Igfbp4, Prkag2, Mpzl1, Pde3b, Opalin, Smndc1, Sgk1, Psmd4, Ptbp1, Pitx3, Grp, Exosc7, Krt80, Zbtb33, Hsd11b2, Hdhd5, Cnot3, Hdgf, Slamf1, Arhgap26, Mybl1, Tle1, Tcf4, Tbr1, Pcsk5,
Gng12, C9ORF16, Nudt4, Sdk2, Tbc1d22b, Erf, Myh4, Ppid, Il17a, Fbxl5, Stac2, Col1a2, Tbc1d24, Mbnl2, Etv5, Rab26, Cbr3, Syce2, Barx1, Akap3, Nup210l, B3galt1, Fbn2, Prss42, Trim65,
Dsg2, Olig2, Airim, Dolpp1, Bmp8a, Tdrd1, KIAA1217, Plxna3, Sypl2, Pkhd1l1, Rab5b, Oxct1, Pou4f2, Midn, Tst, Mef2d, Trim59, Znrf4, C8ORF34, Gale, Slc1a2, Hexb, Trib1, Mnt, Cckbr,
C17ORF89, Prss12, Rbm18, Elovl7, Erbin, Hsd17b6, Galnt9, Fbln2, Msrb2, Il18r1, Bmf, Htr5a, Gli3, Cplx3, Sp110, Prrg4, Prickle1, Grm3, Cenpb, Itga5, Msr1, Arid3b, Rgs12, Igsf21, Serinc2,
Pcdha12, Fkbp10, Lrrc19, Cd300a, Pias4, Pdlim1, Chrna9, Soat2, Zscan10, Lipm, Tle4, Pias2, C17ORF67, Twf2, Lct, Prdm11, Xrcc3, Trmt9b, Ccl24, Col13a1, Zfp507, Rxrg, Tox, Srp68, Tceal9,
Aldh1b1, Pou5f2, Or2ag1, Rnf24, Satb1, Zfyve1, Fgf21, Mmp16, Hrh1, Or4d5, Ndst1, Cysltr2, Thbs4, Mmp17, Tmem82, Igsf9b, Setd4, Hoxc10, Nup160, Lsm11, Dok5, Cd79b, Nr3c2, Ctdspl2, Fezf2,
Ccn1, Doc2a, Tpbg, Wnt10a, Necap2, Hkdc1, Kif20a, Rock2, Chrna10, P4ha3, Parvg, Inhbe, Septin9, Fgd5, Ccn2, H1f6, Il23a, Trhde, Phgdh, Pip5k1a, Cap1, Adamts4, Fli1, Btg2, Trim9,
Shb

Down-regulated or lower (300):
Abcc12, Actr5, Adad2, Adam28, Adamts12, Adamts17, Adcy7, Adgrf1, Adgrf5, Adora3, Agps, Agrn, Akr1d1, Alkbh3, Amdhd2, Ankfn1, Ankrd2, Ankrd6, Ap3s2, Arg1, Arhgef40, Art4, Asf1b, Atg9b, Avpr2,
Bbox1, Bbs7, Bche, Birc5, Bmx, Bspry, C10ORF11, C10ORF88, C12ORF56, C12ORF60, C16ORF54, C17ORF74, C19ORF24, C1ORF210, C1ORF85, C1ql4, C22ORF23, C2ORF42, C2ORF68, C9ORF64, Calr3, Capn5, Capza1, Card9, Casp2,
Cd200r1, Cd320, Cd5l, Cep55, Cib3, Cnga2, Cntln, Col2a1, Col6a6, Col9a1, Col9a2, Cpt1a, Creb3l1, Crybg2, Cryz, Ctsk, Cul7, Cxcl10, Cyp26a1, D2hgdh, Dck, Dclre1c, Ddo, Ddx60, Decr1,
Dennd2c, Derl3, Dhrs13, Dnajc1, Dnmt3b, Eci1, Efhd1, Eif3f, Emcn, Eno4, Enox2, Ephx3, Epn3, Ercc6l, Ercc8, Exog, Fastkd2, Fcf1, Fmnl3, Ftmt, G6pdx, Galnt1, Ghr, Gimap4, Gja8,
Gkap1, Gli1, Gnb3, Gpc3, Gpr75, Grhl2, Gstm2, Gtf3c5, Haus8, Hck, Hcn3, Hebp2, Hibch, Hlcs, Hmga1, Hoxb6, Hpcal1, Idh2, Ifit1, Il4, Impg1, Irf4, Isoc1, Itga10, Itga2b,
Itgb1bp1, Itpkb, Jam2, Kcng2, Kctd21, Kdm5d, Kera, Klhdc8b, Kpna7, Lgals8, Lgr5, Lin9, Liph, Lmcd1, LOC101929469, Lrch1, Lrrc27, Lrrc43, Lsm10, Lsm3, Magel2, Gckr, Mcm9, Mdfi, Mlana,
Mmp11, Mmp7, Morc4, Mpzl3, Mreg, Mrpl19, Mrps23, Msln, Myl6b, Myo3b, Nat10, NAT6, Nfkb2, Nhlh1, Nhlh2, Nhs, Nid2, Nkain2, Nrip2, Nsrp1, Nubp2, Nudt1, Nutf2, Or51i2, Pappa2,
Pde8a, Pdk4, Pdp2, Peg10, Phox2a, Pigk, Plcb3, Plekhf2, Plg, Plin1, Plk3, Plpp4, Polr3e, Popdc2, Pou2af3, Ppih, Prlhr, Pudp, Qtgal, Rab39a, Rab44, Radil, Rag2, Ralb, Rassf2,
Rec8, Rfxank, Rhbdf2, Rnase6, Rpp21, Rpp30, Rps6ka6, Rrad, Rreb1, Rsu1, Rtl3, Rtn4ip1, Samhd1, Saxo4, Scpep1, Scrib, Sdcbp2, Sema3d, Sfrp2, Sh2d1b1, Siglece, Skic3, Slc16a9, Slc1a6, Slc26a2,
Slc38a10, Slc38a7, Lat2, Smurf2, Spast, Spata16, Spef1, Spn, Spryd4, Srd5a3, St6galnac1, Steap1, Stk31, Sucnr1, Syce3, Sync, Tada2b, Tafa5, Tapbp, Tas2r138, Tas2r146-ps1, TAS2R16, TAS2R60, Tbc1d10c, Tbxas1,
Tektl1, Polk, Tfpi, Tgfbr2, Thtpa, Timm23, Timp3, Tle2, Tmed3, Tmem106c, Tmem229a, Tmem38b, Tmpo, Tmub1, TNFRSF10A, Tnk1, Tnn, Tonsl, Top3a, Top3b, Tpcn2, Trpm1, Trpm5, Ttc21a, Ube2t,
Ufsp1, Unc5cl, Upk1b, Usp18, Usp8, Vps11, Vwa3a, Wfdc1, Wwp2, Xirp2, Xpc, Yars2, Zbtb24, Zbtb49, Zc3h8, Zfand2a, Zfp217, Zfp462, Zfp467, Zfp503, Zfp521, Zfp618, Zfp652, Zkscan6, Zmpste24

Set: layer 6b of PaS
